Gene set: oas3
Species: Homo sapiens
Database: Harmonizome dataset GeneRIF Biological Term Annotations
Description: 2'-5'-oligoadenylate synthetase 3, 100kDa. This gene encodes an enzyme included in the 2', 5' oligoadenylate synthase family. This enzyme is induced by interferons and catalyzes the 2', 5' oligomers of adenosine in order to bind and activate RNase L. This enzyme family plays a significant role in the inhibition of cellular protein synthesis and viral infection resistance. [provided by RefSeq, Jul 2008] (NCBI Entrez Gene Database, 4940)
Set type: biological term
Association: gene-biological term associations from literature-supported statements describing functions of genes
Measurement: association by literature curation

Genes (4):
- RNASEL (ribonuclease L)
- OAS2 (2'-5'-oligoadenylate synthetase 2)
- OAS3 (2'-5'-oligoadenylate synthetase 3)
- OAS1 (2'-5'-oligoadenylate synthetase 1)
